regulation of steroid metabolic process
Macaca mulatta, Gene Ontology annotations

Any process that modulates the frequency, rate or extent of the chemical reactions and pathways involving steroids.

Identifier: GO:0019218
Synonyms: regulation of steroid metabolism
Parent terms: is a regulation of lipid metabolic process
Regulates: regulates steroid metabolic process
Child terms with annotated genes: regulation of glucocorticoid metabolic process (7); regulation of aldosterone metabolic process (7); negative regulation of steroid metabolic process (20); positive regulation of steroid metabolic process (22); regulation of steroid biosynthetic process (53); regulation of cholesterol metabolic process (32)
Aspect: biological process
Evidence codes: IEA electronic annotation

Genes annotated directly (1):
- RORA (RAR related orphan receptor A): involved in, IEA

Further genes annotated to more specific terms (63):
- ABCG4 (ATP binding cassette subfamily G member 4)
- BMP2 (bone morphogenetic protein 2)
- LPCAT3 (lysophosphatidylcholine acyltransferase 3)
- FGF19 (fibroblast growth factor 19)
- SREBF2 (sterol regulatory element binding transcription factor 2)
- CGA (glycoprotein hormones, alpha polypeptide)
- NR0B1 (nuclear receptor subfamily 0 group B member 1)
- APOE (apolipoprotein E)
- APOA1 (apolipoprotein A1)
- CYP7A1 (cytochrome P450 family 7 subfamily A member 1)
- ACADVL (acyl-CoA dehydrogenase very long chain)
- PROX1 (prospero homeobox 1)
- MARCHF6 (membrane associated ring-CH-type finger 6)
- NR1D1 (nuclear receptor subfamily 1 group D member 1)
- REST (RE1 silencing transcription factor)
- AQP8 (aquaporin 8)
- CH25H (cholesterol 25-hydroxylase)
- PAQR3 (progestin and adipoQ receptor family member 3)
- FMO5 (flavin containing dimethylaniline monoxygenase 5)
- LDLR (low density lipoprotein receptor)
- GGCX (gamma-glutamyl carboxylase)
- H6PD (hexose-6-phosphate dehydrogenase/glucose 1-dehydrogenase)
- ABCG1 (ATP binding cassette subfamily G member 1)
- BGLAP (bone gamma-carboxyglutamate protein)
- F6ZRF7
- DGKQ (diacylglycerol kinase theta)
- EPHX2 (epoxide hydrolase 2)
- SIRT1 (sirtuin 1)
- ARV1 (ARV1 homolog, fatty acid homeostasis modulator)
- GPR146 (G protein-coupled receptor 146)
- ERLIN1 (ER lipid raft associated 1)
- FSHB (follicle stimulating hormone subunit beta)
- AKR1C1 (aldo-keto reductase family 1, member C1 (dihydrodiol dehydrogenase 1; 20-alpha (3-alpha)-hydroxysteroid dehydrogenase))
- DKK3 (dickkopf WNT signaling pathway inhibitor 3)
- CREB1 (cAMP responsive element binding protein 1)
- PLPBP (pyridoxal phosphate binding protein)
- CLCN2 (chloride voltage-gated channel 2)
- ERLIN2 (ER lipid raft associated 2)
- TNF (tumor necrosis factor)
- INSIG1 (insulin induced gene 1)
- BMP5 (bone morphogenetic protein 5)
- NFKB1 (nuclear factor kappa B subunit 1)
- SNAI1 (snail family transcriptional repressor 1)
- PRKACA (protein kinase cAMP-activated catalytic subunit alpha)
- MAPK1 (mitogen-activated protein kinase 1)
- SNAI2 (snail family transcriptional repressor 2)
- SREBF1 (sterol regulatory element binding transcription factor 1)
- FGF1 (fibroblast growth factor 1)
- LOC699486 (liver carboxylesterase 1)
- GNAI1 (G protein subunit alpha i1)
- SCAP (SREBF chaperone)
- ASAH1 (N-acylsphingosine amidohydrolase 1)
- GNB3 (G protein subunit beta 3)
- IFNG (interferon gamma)
- TTC39B (tetratricopeptide repeat domain 39B)
- FANCD2OS (FANCD2 opposite strand)
- STAR (steroidogenic acute regulatory protein)
- LOC711440 (aldo-keto reductase family 1 member C3)
- BMP6 (bone morphogenetic protein 6)
- EGR1 (early growth response 1)
- WNT4 (Wnt family member 4)
- ZNF346 (zinc finger protein 346)
- STARD4 (StAR related lipid transfer domain containing 4)
